Phenotype: decreased cellular glutathione level during vegetative growth
Species: Schizosaccharomyces pombe
Database: PomBase single-locus phenotype annotations
Description: A cell phenotype observed in the vegetative growth phase of the life cycle in which the amount of glutathione (GSH) measured in a cell is lower than normal.
Identifier: FYPO:0001570
Synonyms: decreased cellular GSH level during vegetative growth; decreased cellular L-gamma-glutamyl-L-cysteinylglycine level during vegetative growth; decreased cellular reduced glutathione level during vegetative growth; reduced cellular glutathione level during vegetative growth
Parent terms: is a decreased level of substance in cell during vegetative growth

Genes whose perturbation gives this phenotype (5):
- coq8 (protein kinase COQ8): coq8delta (deletion, Substance quantification) PMID:21818608
- gcs1 (glutamate-cysteine ligase Gcs1): gcs1delta (deletion, Substance quantification) PMID:27005325
- gsa1 (glutathione synthetase large and small subunit Gsa1): gsa1delta (deletion, Substance quantification) PMID:27005325
- pgr1 (glutathione reductase Pgr1;glutathione-disulfide reductase Pgr1): pgr1+ (wild_type, Knockdown, Substance quantification) PMID:16950927
- pgt1 (plasma membrane glutathione transmembrane transporter Pgt1): pgt1::KanMX4 (disruption, Not assayed or wild type, Substance quantification) PMID:19180638
